PMC3063194__F2
Homo sapiens, Harmonizome dataset PFOCR Pathway Figure Associations 2023

Evasion of immune responses by individual EBV products (Pathway Figure Optical Character Recognition, )

Study: PMC3063194
Link: https://pfocr.wikipathways.org/figures/PMC3063194__F2.html
Set type: pathway

Genes (14):
- CASP3 (caspase 3)
- CD4 (CD4 molecule)
- CXCL11 (C-X-C motif chemokine ligand 11)
- FADD (Fas associated via death domain)
- FAS (Fas cell surface death receptor)
- IL10 (interleukin 10)
- IRF3 (interferon regulatory factor 3)
- IRF4 (interferon regulatory factor 4)
- IRF5 (interferon regulatory factor 5)
- IRF7 (interferon regulatory factor 7)
- IRF9 (interferon regulatory factor 9)
- STAT2 (signal transducer and activator of transcription 2)
- TLR7 (toll like receptor 7)
- USP7 (ubiquitin specific peptidase 7)
